# hip1

Organism: Homo sapiens
Source: Harmonizome dataset GeneRIF Biological Term Annotations
Set type: biological term
Association: gene-biological term associations from literature-supported statements describing functions of genes
Measurement: association by literature curation

huntingtin interacting protein 1. The product of this gene is a membrane-associated protein that functions in clathrin-mediated endocytosis and protein trafficking within the cell. The encoded protein binds to the huntingtin protein in the brain; this interaction is lost in Huntington's disease. Alternative splicing results in multiple transcript variants. [provided by RefSeq, Jul 2013] (NCBI Entrez Gene Database, 3092)

Genes (4):
- HIP1 (huntingtin interacting protein 1)
- CASP8 (caspase 8)
- HIP1R (huntingtin interacting protein 1 related)
- IFT57 (intraflagellar transport 57)
